ELF2 (E74 like ETS transcription factor 2)
Homo sapiens, GTRD 20.06

Method: at least one ChIP-seq meta-cluster of the factor in the promoter, -1000 to +100 bp from the transcription start site

Bound genes (1624):
AAGAB, AAK1, AAR2, AATF, ABCE1, ABT1, AC002310.2, AC004771.4, AC005779.2, AC007881.3, AC008734.2, AC008735.2, AC011481.1, AC012313.9, AC012615.1, AC015967.1, AC016773.1, AC017083.1, AC024575.1, AC026191.1, AC027644.3, AC034102.3, AC053503.5, AC067930.1, AC068205.2,
AC068724.1, AC068831.6, AC069185.1, AC073896.4, AC074032.1, AC092944.1, AC100778.2, AC100778.3, AC100835.1, AC103952.1, AC125494.1, AC133550.3, AC135279.4, AC145285.3, ACAD10, ACBD3, ACBD5, ACLY, ACO2, ACOT8, ACTR6, AD000671.3, ADAM9, ADAP2, ADAT1,
ADGRE3, ADIPOR2, ADPGK, ADPRHL1, ADSL, AFG1L, AFG3L2, AGAP2-AS1, AHCYL2, AIDA, AIMP1, AIP, AK9, AKIRIN2, AKT1S1, AL031665.2, AL034428.1, AL109614.1, AL138831.1, AL160291.1, AL161756.1, AL162258.2, AL354919.2, AL356019.1, AL359878.1,
AL512604.3, AL590787.1, AL627171.1, ALDH1A2, ALG10B, ALPK1, AMDHD1, ANAPC10, ANAPC5, ANKHD1, ANKHD1-DT, ANKHD1-EIF4EBP3, ANKRD11, ANKRD13A, ANKRD17, ANKRD17-DT, ANKRD24, ANKRD40CL, ANKRD42, ANKRD42-DT, ANKRD49, ANO6, ANXA4, AOPEP, AP000892.1,
AP000936.1, AP005329.3, AP1M2, AP1S2, AP2A1, AP2B1, AP3D1, AP3S1, AP4M1, AP5Z1, APBB3, APMAP, APPL2, APTX, AQR, ARB2A, ARFIP1, ARFIP2, ARHGAP11B-DT, ARHGAP12, ARHGEF18, ARHGEF37, ARID3B, ARID4A, ARK2N,
ARL16, ARMC5, ARMH4, ARPC3, ARPC4, ARPC4-TTLL3, ARPC5L, ARRDC4, ASB16-AS1, ATF4, ATG101, ATG12, ATG13, ATG16L1, ATG5, ATP13A1, ATP13A4, ATP5PF, ATP6V1D, ATP6V1E1, ATP6V1H, ATP8B1-AS1, ATPSCKMT, ATXN2L, AUP1,
AXDND1, B3GALT6, B9D1, BABAM1, BAG4, BANF1, BAZ2A, BBIP1, BCL2L1, BCL2L13, BECN1, BIN3, BLCAP, BLOC1S1, BLOC1S3, BLOC1S5, BLOC1S5-TXNDC5, BLZF1, BMS1P4-AGAP5, BNIP1, BORA, BORCS8, BRAP, BRCA1, BRMS1,
BROX, BSCL2, BTF3L4, BUD31, BZW1, C10orf143, C11orf52, C12orf76, C15orf62, C18orf32, C19orf25, C19orf44, C1D, C1orf220, C1orf52, C22orf23, C2CD2L, C4orf33, C6orf62, C8orf44, C9orf72, CABLES2, CACTIN, CAGE1, CALR3,
CAPN10, CARD8, CARS1, CATSPERD, CATSPERG, CBLL1, CBLL1-AS1, CCAR2, CCDC137, CCDC148, CCDC174, CCDC18, CCDC28A, CCDC28A-AS1, CCDC38, CCDC47, CCDC61, CCDC7, CCDC71, CCDC9, CCDC97, CCNDBP1, CCNG2, CCNI, CCT5,
CCZ1P1, CD164, CD2BP2, CDC123, CDC40, CDC42SE1, CDC45, CDCA5, CDIN1, CDIPT, CDIPTOSP, CDK10, CDK11A, CDK11B, CDK12, CDK7, CDK9, CDKL3, CDKN2C, CDNF, CEBPZ, CENPL, CENPP, CENPQ, CENPT,
CEP120, CEP152, CEP164, CEP192, CEP44, CEP70, CEP89, CEP95, CES2, CETN3, CFAP20, CFAP52, CFAP68, CFL1, CGGBP1, CHCHD2, CHCHD5, CHD8, CHFR, CHMP1A, CHMP1B, CHMP4A, CHMP4B, CHP1, CHURC1,
CHURC1-FNTB, CIAO2A, CIAO2B, CIAPIN1, CIDECP1, CIRBP, CIRSR, CKS1B, CKS2, CLASRP, CLEC4OP, CLHC1, CLK3, CLN3, CLP1, CLPTM1, CLPTM1L, CLTA, CNBD2, CNDP2, CNST, CNTD1, COA3, COASY, COG3,
COIL, COMMD5, COMMD6, COP1, COPA, COPB2, COPB2-DT, COPE, COPG1, COPS5, COPS7A, COQ5, COQ9, CORO7, COX14, COX15, COX16, COX17, COX7A2, COX8A, CPNE1, CPSF7, CRADD, CRB3, CREBRF,
CSNK1A1, CSNK1G1, CSPP1, CSTF2, CTR9, CTU1, CUTA, CUTC, CWC22, CWC25, CWF19L1, CYB561D2, CYB5R4, CYBC1, CYCS, CYP51A1, DARS2, DAZAP2, DBP, DBR1, DCAF6, DCLRE1C, DCPH1, DDIAS, DDX11,
DDX11-AS1, DDX18, DDX19B, DDX21, DDX23, DDX28, DDX39A, DDX39B, DDX39B-AS1, DDX42, DDX49, DDX5, DDX56, DEDD, DELE1, DENR, DEPDC5, DERL1, DGUOK, DHFR2, DHODH, DHX16, DHX33, DHX37, DHX40,
DIAPH1, DIAPH1-AS1, DIDO1, DIS3, DLGAP5, DLL1, DMAC2, DMXL2, DNAAF4, DNAAF4-CCPG1, DNAJA3, DNAJC14, DNAJC7, DNLZ, DNM2, DNTTIP1, DOCK4, DPAGT1, DPH3, DPM1, DPM2, DPM3, DPP3, DPP9, DR1,
DRC9, DUS2, DXO, DYNC2I2, DYNC2LI1, DYNLRB2, E2F4, EAF1, EAF2, EBLN3P, EDEM2, EEF1A1P23, EEF1AKMT3, EEF1B2, EFCAB6, EFCAB6-DT, EFCAB7, EIF1AD, EIF2AK3, EIF2AK3-DT, EIF2B1, EIF2S1, EIF3D, EIF3H, EIF3I,
EIF4E2, EIF5A, EIF6, EIPR1, ELAC2, ELF1, ELK4, ELL, ELOF1, ELP3, EMC1, EMC3, EMC4, EMC7, EME1, EMSY, EMSY-DT, ENO1, ENO1-AS1, ENSG00000064489, ENSG00000100101, ENSG00000105793, ENSG00000120341, ENSG00000120709, ENSG00000140650,
ENSG00000163156, ENSG00000166272, ENSG00000174840, ENSG00000176700, ENSG00000180385, ENSG00000188002, ENSG00000196295, ENSG00000197912, ENSG00000213904, ENSG00000215067, ENSG00000223478, ENSG00000223734, ENSG00000223745, ENSG00000224467, ENSG00000227671, ENSG00000227775, ENSG00000229388, ENSG00000231304, ENSG00000233937, ENSG00000234494, ENSG00000235214, ENSG00000236021, ENSG00000236269, ENSG00000236617, ENSG00000236677,
ENSG00000240790, ENSG00000242337, ENSG00000243024, ENSG00000247199, ENSG00000248925, ENSG00000251298, ENSG00000254692, ENSG00000254860, ENSG00000255139, ENSG00000255507, ENSG00000255517, ENSG00000256100, ENSG00000256566, ENSG00000256591, ENSG00000256861, ENSG00000257379, ENSG00000257489, ENSG00000257921, ENSG00000258017, ENSG00000258311, ENSG00000258568, ENSG00000258674, ENSG00000258704, ENSG00000258790, ENSG00000258924,
ENSG00000259242, ENSG00000259867, ENSG00000260219, ENSG00000260404, ENSG00000260927, ENSG00000261002, ENSG00000261067, ENSG00000261242, ENSG00000261459, ENSG00000261832, ENSG00000261886, ENSG00000262099, ENSG00000262633, ENSG00000267002, ENSG00000267261, ENSG00000267340, ENSG00000267852, ENSG00000268750, ENSG00000268790, ENSG00000269307, ENSG00000269590, ENSG00000269859, ENSG00000270024, ENSG00000271853, ENSG00000272104,
ENSG00000272277, ENSG00000272752, ENSG00000272869, ENSG00000273155, ENSG00000274322, ENSG00000276991, ENSG00000277602, ENSG00000278013, ENSG00000279140, ENSG00000280233, ENSG00000280426, ENSG00000280440, ENSG00000281010, ENSG00000283189, ENSG00000283549, ENTPD1-AS1, EOLA1, EOLA1-DT, EPN1, ERAP2, ERCC5, ERH, ERLIN2, ERVK3-1, ESR2,
ESYT1, EVI5L, EXD1, EXOC1, EXOC2, EXOC4, EXOC8, EXOSC3, FAAP24, FADS2, FAF1, FAM117A, FAM120B, FAM216A, FANCD2, FARSA, FASTKD4, FASTKD5, FBRS, FBXL9P, FBXO24, FBXO32, FBXO36, FBXO38, FBXO45,
FBXO46, FBXO8, FBXO9, FBXW7, FBXW9, FDFT1, FDPS, FDXACB1, FDXR, FEN1, FERRY3, FIG4, FIRRM, FIS1, FIZ1, FKBP1A, FLAD1, FO704657.1, FOSB, FRG1, FRG1-DT, FRS3, FSAF1, FSIP1, FTSJ3,
FUZ, FZR1, G2E3, GABARAP, GABPA, GABPB2, GALT, GAPDH, GARS1, GATAD1, GATB, GATC, GBA1, GDAP1, GDAP2, GET3, GFM2, GGA1, GGA3, GHDC, GID8, GIHCG, GIN1, GLI4, GLUD1P3,
GLYCTK, GMPPA, GNPAT, GNPTG, GOLGA3, GOLPH3L, GOLT1B, GON4L, GON7, GORAB, GORAB-AS1, GOSR2, GPATCH2, GPATCH2L, GPATCH4, GPN3, GSK3A, GSPT1, GTF2A1, GTF2A1-AS1, GTF2H1, GTF2H3, GTF3C1, GTF3C2, GTF3C2-AS2,
GTPBP4, GTSE1, GTSE1-DT, GUCD1, H2AX, H4C16, HARBI1, HAUS8, HBP1, HECTD4, HELB, HEMK1, HGS, HIBCH, HIGD2A, HIKESHI, HIPK1, HIPK1-AS1, HJV, HMBS, HMGB1, HMGB2, HMGCR, HMOX2, HPS1,
HPS5, HROB, HSPA14, HSPA9, HSPB6, HSPBP1, HSPH1, HTRA2, HYCC2, IER2, IFT70A, IFT70B, IKBKB, IKBKB-DT, IL5, INCENP, ING4, INIP, INO80, INO80B, INO80B-WBP1, IPPK, IQCB1, IQCH, IRF2BP2,
IRGQ, ISG20L2, ISY1, ISY1-RAB43, ITGA7, ITGB3BP, ITPA, JAGN1, KAT5, KAT7, KATNB1, KATNIP, KBTBD2, KCTD10, KDM5C, KHDC4, KIAA0753, KICS2, KIF11, KIF14, KIF23, KIF23-AS1, KIF3B, KIF9, KIFC3,
KLHDC4, KLHL18, KLHL26, KLRG1, KNL1, KRT10, KRT10-AS1, KTI12, KYAT1, LACTB, LAMP1, LAMTOR4, LAMTOR5, LAMTOR5-AS1, LAPTM4A, LARP4B, LARS1, LCMT1, LCMT1-AS1, LCMT2, LENG1, LETMD1, LIN37, LINC00339, LINC00467,
LINC01315, LINC01635, LINC02166, LINC02569, LINC03009, LIPE, LIPT1, LMAN2, LMLN, LNP1, LOC100288637, LOC100996437, LOC107984643, LOC122526780, LOC124901355, LOC124902280, LOC124902453, LOC388282, LONP1, LRCH4, LRIF1, LRPPRC, LRR1, LRRC28, LRRC41,
LRRC46, LRRC8A, LSM1, LSM5, LSM8, LTAP1, LTN1, LYRM2, LYSMD1, LZIC, M6PR, MAK16, MALSU1, MAN1B1, MAN1B1-DT, MAP3K5, MAP3K7, MAPDA, MAPK7, MAPKAPK5, MAPKAPK5-AS1, MATR3, MAU2, MBD1, MBD3L1,
MBTD1, MCCC2, MCM3, MCM3AP, MCM6, MCM7, MCM8, MCMBP, MCRS1, MCTS1, MDH2, MED11, MED15, MED19, MED28, MED28-DT, MEF2A, MEIS1, METTL1, METTL16, METTL18, METTL25B, METTL6, MFAP1, MFF,
MFF-DT, MFN1, MGME1, MIA3, MIEN1, MINCR, MINDY3, MIPEP, MIR4453HG, MIR4727, MIR4999, MIR5787, MIR638, MIR6781, MIR8059, MITD1, MLEC, MMUT, MOB1A, MOCS3, MON1B, MOSPD3, MPC1, MPC2, MPDU1-AS1,
MPLKIP, MRE11, MRM1, MRM2, MROH8, MRPL10, MRPL27, MRPL30, MRPL33, MRPL44, MRPL46, MRPL51, MRPL54, MRPS11, MRPS18A, MRPS18B, MRPS23, MRPS31, MRPS7, MRTO4, MTF1, MTFR2, MTIF2, MTIF3, MTMR9,
MTRF1, MUL1, MUS81, MXD1, MYBL1, MYG1, MYL12-AS1, MYL12A, MYL12B, MYL6B, MYO19, MYO1A, MYO9B, MZF1, MZT1, NAA25, NAA35, NAGK, NARS1, NASP, NBR1, NCAPD2, NCBP2, NCBP2AS2, NCLN,
NCSTN, NDC1, NDUFA13, NDUFAF7, NDUFAF8, NDUFB3, NDUFS1, NDUFS2, NDUFV3, NELFB, NELFE, NEMP1, NFATC2IP, NFIC, NFKBIB, NFYC, NHP2, NICN1, NKAPD1, NKIRAS1, NLK, NME7, NMNAT1, NMRAL1, NOA1,
NOB1, NOL10, NOL11, NOL12, NOL6, NOL8, NOP10, NOP16, NOP53, NOSIP, NPRL2, NR3C1, NR6A1, NSA2, NSL1, NSUN3, NSUN5, NTHL1, NUBP1, NUDCD3, NUDT1, NUDT13, NUDT18, NUDT5, NUFIP2,
NUP155, NUP205, NUP214, NUP35, NUP42, NUP58, NUTM1, NVL, ODF2, OPA1, OS9, OSBP, OTUB1, OXLD1, OXNAD1, OXSR1, PAIP2, PARK7, PARS2, PCBP1, PCBP1-AS1, PCBP2, PCED1A, PCLAF, PCM1,
PDAP1, PDCD6, PDCL3, PES1, PEX1, PEX12, PEX16, PFDN6, PFKM, PGAP4, PGBD4, PGGT1B, PGS1, PHF12, PHF14, PHF23, PHF5A, PHKG2, PIBF1, PICK1, PIDD1, PIGB, PIGBOS1, PIGC, PIGO,
PIGO-AS1, PIGT, PIGW, PIH1D2, PIK3C3, PIPOX, PKP4, PLA2G6, PLK2, PLOD3, PLPP6, PMS2P3, PNPLA4, PNPO, POC5, POLDIP2, POLG2, POLI, POLR1A, POLR2B, POLR2C, POLR2F, POLR2M, POLR3C, POP5,
POU2AF1, PPCS, PPHLN1, PPIE, PPIL1, PPIL4, PPIP5K2, PPP1R10, PPP1R11, PPP1R12C, PPP1R37, PPP2R3C, PPP2R5E, PPP3R1, PPP4C, PPP4R3B, PPP4R3B-DT, PPP6R1, PRCP, PRKAB1, PRKAB1-AS1, PRMT3, PRMT7, PRORP, PROSER3,
PRP4K, PRPF38B, PRPF40B, PRR12, PRR13, PRR14, PRSS16, PSMA3-AS1, PSMA4, PSMA5, PSMA6, PSMB5, PSMC5, PSMD13, PSMD14, PSMD14-DT, PSME3, PSMF1, PTBP1, PTCD3, PTPN11, PTRH1, PUM3, RAB11B, RAB11B-AS1,
RAB18, RAB1A, RAB27A, RAB2B, RAB5C, RAB7A, RABEP2, RABGEF1, RAD50, RAD51AP1, RAD51D, RALBP1, RAPGEF6, RASSF6, RBBP4, RBBP5, RBL1, RBM12, RBM34, RBM42, RBM45, RBM48, RBSN, RCCD1, RECQL,
RFPL2, RFWD3, RFXANK, RHOA, RIN1, RIOK1, RMND1, RMP24, RN7SKP175, RN7SL2, RN7SL832P, RNA5SP146, RNASEH1, RNASEH1-DT, RNASEK, RNASEK-C17orf49, RNF115, RNF121, RNF181, RNF20, RNF25, RNF4, RNH1, RNPC3, RNPC3-DT,
RNU4-1, RNU6ATAC, RPA3, RPAP1, RPE, RPF1, RPF2, RPIA, RPL11, RPL13A, RPL15, RPL18, RPL19, RPL22, RPL23, RPL23AP79, RPL27, RPL27A, RPL29, RPL30, RPL32, RPL32P3, RPL34, RPL34-DT, RPL37,
RPL38, RPL6, RPL7L1, RPLP2, RPN2, RPRD1B, RPS11, RPS14, RPS15, RPS17, RPS18, RPS19, RPS19BP1, RPS25, RPS26, RPS27, RPS27A, RPS29, RPS3, RPS7, RRP12, RRP15, RSL24D1, RSPH3, RSU1,
RTF2, RUVBL1, RXFP4, SAC3D1, SAMD15, SAR1B, SART1, SART3, SAV1, SBNO2, SCAMP2, SCAMP3, SCAND1, SCFD1, SCP2, SCRN3, SCYL3, SDF2, SDF4, SDHAF2, SEC11A, SEC1P, SEC23B, SEC23IP, SEC24C,
SEC31A, SEMA4B, SENP1, SEPTIN1, SETD4, SETDB1, SF3B2, SF3B5, SFT2D1, SFT2D3, SGO1, SGO2, SH2B1, SH2D3A, SH3D19, SH3RF2, SHB, SHC1, SHKBP1, SHMT2, SHOC2, SIAE, SIGMAR1, SIK3, SIL1,
SIRT2, SIRT3, SIRT6, SIRT7, SKIC2, SLBP, SLC16A1, SLC25A14, SLC25A26, SLC25A38, SLC25A53, SLC27A5, SLC28A2-AS1, SLC33A1, SLC35A2, SLC35A3, SLC35A4, SLC35C1, SLC35F5, SLC36A1, SLC38A10, SLC39A9, SLC52A3, SLC7A6OS, SMARCAD1,
SMARCAD1-DT, SMARCAL1, SMARCC2, SMG7, SMG7-AS1, SMIM7, SMUG1, SND1, SNF8, SNHG19, SNIP1, SNORA21, SNORD15A, SNORD60, SNORD84, SNRNP200, SNRNP27, SNRNP35, SNRPB2, SNRPD3, SNX1, SNX5, SOCS4, SOD2, SP100,
SPA17, SPAG7, SPATA17, SPATA2, SPATA33, SPATS2L, SPHK2, SPNS1, SPRED2, SPRTN, SRBD1, SREBF2, SRGAP3, SRP19, SRP54, SRRM5, SRSF10, SS18, SSBP1, STAG3L5P, STAM2, STAMBP, STIL, STK10, STK11IP,
STK35, STK36, STK38L, STK4, STK4-DT, STK40, STX10, STX16, STX16-NPEPL1, STX8, STYXL1, SUGCT, SUGP1, SUGT1, SUGT1-DT, SUPT16H, SUPT4H1, SUPT6H, SYS1, SYS1-DBNDD2, SYT11, TAB3, TADA3, TAF11, TAF12,
TAF1C, TAF2, TAF7, TAGAP-AS1, TAP2, TATDN3, TBC1D17, TBC1D19, TBC1D2, TBC1D22A, TBC1D23, TBCK, TBL3, TCEANC2, TCP11L2, TCTA, TDG, TEDC1, TEFM, TELO2, Telomerase-vert, TEPSIN, TERC, TFB2M, TFCP2,
TFIP11, TFIP11-DT, TGOLN2, THADA, THAP1, THAP11, THAP2, THAP9, THAP9-AS1, THEM4, THG1L, THTPA, THUMPD3, TIGD1, TIGD4, TIMM10, TIMM10B, TINAGL1, TM2D1, TM2D2, TM9SF1, TM9SF4, TMBIM6, TMED2, TMED8,
TMEM126A, TMEM128, TMEM160, TMEM183A, TMEM184C, TMEM186, TMEM198B, TMEM208, TMEM222, TMEM230, TMEM234, TMEM258, TMEM260, TMEM38A, TMEM59, TMEM67, TMEM94, TMEM9B, TMPOP2, TMUB2, TMX1, TMX2, TMX2-CTNND1, TNPO3, TOMM40,
TOMM6, TOMM70, TOP3B, TOR1A, TOX4, TPI1P2, TPRKB, TPRN, TRAF7, TRAFD1, TRAIP, TRAPPC10, TRAPPC4, TRAPPC6A, TRCR1, TRIAP1, TRIP11, TRIP12, TRIP4, TRMT6, TRUB1, TSC2, TSC22D4, TSG101, TSGA10,
TSLIG1, TSR3, TSSK6, TTC14, TTC14-DT, TTC16, TTC23, TTC5, TTF1, TTI1, TUBA1B, TXNDC12, TXNDC17, TYW1, TYW1B, TZMP1, U2AF2, UBAP2L, UBB, UBE2S, UBE3B, UBE4A, UBIAD1, UBOX5, UBQLN1,
UBQLN1-AS1, UBR1, UBR7, UBXN1, UBXN4, UBXN6, UBXN8, UFC1, UFD1, UGGT1, ULK4, UMAD1, UNC45A, UQCC1, UQCC6, UQCRC2, UQCRH, URM1, USE1, USP11, USP36, USP48, USPL1, UTP18, UTP23,
UTP3, UVRAG, UXT, VAC14, VARS1, VASP, VCPIP1, VEZF1, VMA12, VPS13B, VPS13B-DT, VPS16, VPS25, VPS33A, VPS33B, VPS33B-DT, VPS35L, VPS39, VPS41, VPS45, VPS4B, VPS50, VPS51, VPS52, VPS53,
VPS72, VPS8, VRK3, VTA1, VTI1A, WASF1, WASF2, WDHD1, WDR24, WDR3, WDR4, WDR45, WDR46, WDR55, WDR5B, WDR5B-DT, WDR74, WDR82, WDR83, WDR83OS, WEE2-AS1, WFDC3, WHR1, WIPF2, WRAP73,
WTAP, WWOX, WWP2, XNDC1N, XPC, XRCC5, YBEY, YJU2, YWHAE, YWHAZ, Y_RNA, Z98884.1, Z99774.1, ZBTB17, ZBTB3, ZBTB45, ZC3H10, ZC3H3, ZCRB1, ZDHHC12, ZDHHC5, ZDHHC6, ZDHHC7, ZFAND3, ZFAND4,
ZFC3H1, ZFHX2, ZFP28, ZFP28-DT, ZFPL1, ZFYVE1, ZKSCAN1, ZKSCAN3, ZKSCAN5, ZMAT2, ZMYND12, ZNF107, ZNF169, ZNF180, ZNF217, ZNF232, ZNF232-AS1, ZNF26, ZNF266, ZNF267, ZNF277, ZNF28, ZNF292, ZNF302, ZNF317,
ZNF333, ZNF335, ZNF341-AS1, ZNF343, ZNF384, ZNF394, ZNF410, ZNF44, ZNF460, ZNF468, ZNF473, ZNF48, ZNF490, ZNF524, ZNF557, ZNF558, ZNF576, ZNF580, ZNF581, ZNF587B, ZNF611, ZNF622, ZNF627, ZNF654, ZNF684,
ZNF687, ZNF688, ZNF689, ZNF701, ZNF747, ZNF747-DT, ZNF765, ZNF774, ZNF778, ZNF778-DT, ZNF787, ZNF791, ZNF837, ZNF845, ZNHIT1, ZNHIT3, ZPR1, ZSCAN16, ZSCAN25, ZSCAN5A, ZSCAN5A-AS1, ZSWIM3, ZSWIM8, ZUP1
